chromatin
Homo sapiens, Harmonizome dataset GO Cellular Component Annotations 2015

The ordered and organized complex of DNA, protein, and sometimes RNA, that forms the chromosome. (Gene Ontology, GO_0000785)

Link: http://amigo.geneontology.org/amigo/term/GO:0000785
Set type: cellular component

Genes (294):
ACTB, ACTL6A, AFF4, AHCTF1, ALKBH1, ANKRD17, ANKRD2, APTX, AR, ARID1A, ARRB1, ASF1A, ASF1B, ASXL1, ASXL2, ATRX, BAHD1, BAZ1B, BAZ2A, BCAS3, BRD4, CALCOCO1, CAPN2, CBX1, CBX2,
CBX3, CBX5, CBX6, CBX7, CBX8, CCAR2, CCND2, CDCA5, CDK4, CDKN2A, CEBPB, CECR2, CENPC, CENPF, CHAF1A, CHAF1B, CHD4, CHD5, CHEK1, CITED2, CNOT12, CREB1, CREBBP, CTNNB1, CTR9,
DAXX, DBF4B, DDX11, DFFA, DFFB, DLX5, DNMT1, DNMT3A, DNMT3B, DPF2, DSCC1, EED, EHMT2, EIF3E, ELL, EME1, ENC1, ESCO1, ESCO2, ESR1, EXOSC10, EXOSC3, EXOSC4, EXOSC5, EZH2,
FAM111A, FER, FOXC1, FOXD3, FOXH1, GABPA, GATA3, GATA4, GATAD2B, H1-0, H1-1, H1-2, H1-3, H1-4, H1-5, H1-7, H2AB1, H2AX, H2AZ1, H3-5, HAND2, HAT1, HDAC1, HDAC2, HELLS,
HIC1, HIRA, HLCS, HMGA1, HMGA2, HMGN1, HMGN2, HMGN3, HMGN4, HMGN5, HNRNPC, HNRNPK, HTRA2, ICE1, ICE2, ID2, IKZF1, INCENP, IPO4, IRF1, JUN, JUNB, JUND, KDM1A, KDM2A,
KDM4C, KIF22, KLF1, KLF4, KLHDC3, KMT5C, L3MBTL1, LDB1, LRWD1, MACROH2A1, MACROH2A2, MAEL, MAF, MAGED1, MAU2, MBD1, MBD2, MBD3, MBD4, MCM2, MCM7, MECP2, MED1, MEF2A, MEN1,
MIXL1, MPHOSPH8, MRE11, MSH6, MTA2, MTBP, MUC1, MYCN, MYOD1, NACC2, NASP, NCAPD3, NCOA1, NCOR1, NEDD4, NFATC1, NFE2L2, NIPBL, NPM2, NR1D1, NR1H3, NR1H4, NSMF, OIP5, ORC2,
PADI2, PARK7, PARPBP, PAX6, PCGF2, PDS5A, PDS5B, PELP1, PHC1, PHC2, PHOX2A, PHOX2B, PINK1, PLCB1, POGZ, POLA1, POLR3D, POLR3G, POLR3GL, POU4F1, PPP1R10, PRDX1, PSIP1, PUS1, RAD18,
RAD21, RAN, RARA, RARG, RB1, RBBP4, RBMX, RCC1, RCOR2, RFX3, RING1, RNF2, RPA2, RRP1B, RRP8, RUNX2, RUNX3, RUVBL2, RXRA, SALL1, SALL4, SATB1, SCRT2, SETD3, SETDB1,
SFPQ, SIRT1, SIRT2, SIRT6, SKIC3, SKIC8, SLF2, SLX4, SMAD2, SMAD3, SMAD4, SMARCA2, SMARCA4, SMARCAD1, SMARCB1, SMARCC1, SMARCC2, SMARCD2, SMARCD3, SMARCE1, SMC3, SNAI2, SNW1, SOX18, SPI1,
SRF, STAG1, STAG2, STAT1, STAT6, SUV39H1, SUV39H2, SUZ12, TAL1, TBP, TBXT, TCF12, TCF3, TCF7L2, TCP1, THRB, TIMELESS, TIPIN, TMPO, TNRC18, TOP2B, TOX4, TP53, TP63, TP73,
TRIM24, TRIM28, TRNP1, TTC21B, UBA1, UBE2A, UBE2B, UBE2U, UBR2, UHRF1, UHRF2, UPF1, USP3, WAPL, WBP2, WDR82, ZC3H8, ZFP57, ZNF385A
